Set: Arrestin-like, N-terminal
Species: Homo sapiens
Database: Harmonizome dataset InterPro Predicted Protein Domain Annotations
Link: https://www.ebi.ac.uk/interpro/entry/IPR011021
Set type: protein domain
Association: protein-protein domain associations by sequence similarity to domain signatures
Measurement: association by computational motif search

Genes (10):
ARRDC3, ARRDC5, SAG, ARRDC1, ARR3, ARRDC2, ARRB2, ARRB1, ARRDC4, TXNIP
